Disease: autosomal recessive progressive external ophthalmoplegia with mitochondrial DNA deletions 4
Species: Homo sapiens
Database: Rat Genome Database disease ontology annotations
Description: A chronic progressive external ophthalmoplegia characterized by adult onset of eye muscle weakness and proximal limb muscle weakness that has material basis in homozygous or compound heterozygous mutation in the DGUOK gene on chromosome 2p13.1.
Identifier: DOID:0111516
Synonyms: adult-onset multiple mitochondrial DNA deletion syndrome due to DGUOK deficiency; adult-onset multiple mtDNA deletion syndrome due to DGUOK deficiency; PEOB4; progressive external ophthalmoplegia, autosomal recessive 4
Parent terms: is a Progressive External Ophthalmoplegia with Mitochondrial DNA Deletions, Autosomal Recessive
Evidence codes: IAGP association of genotype and phenotype

Genes annotated directly (1):
- DGUOK (deoxyguanosine kinase): IAGP from ClinVar; IAGP from OMIM; IAGP from ClinVar PMID:12205643; 3 more
